F11 (Homo sapiens): relations recorded in MSigDB transcription factor motif sets

F11 has its expression controlled by FOXA2; LEF1; NR3C1.